Organism: Rattus norvegicus
Source: Rat Genome Database disease ontology annotations
Evidence codes: IDA direct assay; IEP expression pattern; ISO sequence orthology

Genes annotated directly (31):
- A2m (alpha-2-macroglobulin): IEP PMID:16538883
- Ada (adenosine deaminase): IDA PMID:15969953; IEP PMID:15373900
- Aldob (aldolase, fructose-bisphosphate B): IEP PMID:8403244
- Alox15 (arachidonate 15-lipoxygenase): ISO PMID:18941242
- Becn1 (beclin 1): IEP PMID:22001349
- C5 (complement C5): ISO from CTD PMID:19284563
- Cd40 (CD40 molecule): ISO PMID:15780086
- Cd40lg (CD40 ligand): ISO PMID:15780086
- Esr1 (estrogen receptor 1): treatment, IDA PMID:23063870
- Esr2 (estrogen receptor 2): treatment, IDA PMID:23063870
- Foxp1 (forkhead box P1): ISO PMID:18799727
- Gp1ba (glycoprotein Ib platelet subunit alpha): exacerbates, ISO PMID:20716766
- Gsk3b (glycogen synthase kinase 3 beta): ISO from CTD PMID:16713974
- Gstp1 (glutathione S-transferase pi 1): ISO PMID:18962899
- Gusb (glucuronidase, beta): IEP PMID:185091
- Ifng (interferon gamma): ISO from CTD PMID:19804847 | treatment, ISO PMID:28593696
- Il6 (interleukin 6): ISO PMID:26601826
- Itgam (integrin subunit alpha M): ameliorates, ISO PMID:32938725
- Itgb2 (integrin subunit beta 2): ameliorates, ISO PMID:18239087
- Mir155 (microRNA 155): ISO PMID:24708712; ISO PMID:25231976
- Mir21 (microRNA 21): ISO PMID:26382295
- Nppa (natriuretic peptide A): ISO PMID:23422200
- Pecam1 (platelet and endothelial cell adhesion molecule 1): treatment, ISO PMID:8113674
- Plat (plasminogen activator, tissue type): ISO PMID:18571586
- Plau (plasminogen activator, urokinase): ISO PMID:18571586
- Plaur (plasminogen activator, urokinase receptor): ISO PMID:20693875
- Ptgis (prostaglandin I2 synthase): ameliorates, ISO PMID:26611322
- Tlr2 (toll-like receptor 2): ISO PMID:26493630
- Tmem67 (transmembrane protein 67): ISO from ClinVar PMID:19466712
- Tnf (tumor necrosis factor): IEP PMID:20819637; ISO PMID:26601826
- Xdh (xanthine dehydrogenase): IEP PMID:1443884; IEP PMID:8367813

Further genes annotated to more specific terms (9):
- Clec4m (C-type lectin domain family 4 member M)
- Csf3 (colony stimulating factor 3)
- F2 (coagulation factor II, thrombin)
- F5 (coagulation factor V)
- Il27 (interleukin 27)
- Kl (Klotho)
- Pik3r1 (phosphoinositide-3-kinase regulatory subunit 1)
- Pten (phosphatase and tensin homolog)
- Serpinf1 (serpin family F member 1)

Disease: peritonitis
A gastrointestinal system disease that involves inflammation of the peritoneum resulting from perforation of the gastrointestinal tract, which produces immediate chemical inflammation followed shortly by infection from intestinal organisms. Peritonitis can also result from appendicitis, diverticulitis, strangulating intestinal obstruction, pancreatitis, pelvic inflammatory disease, mesenteric ischemia, intraperitoneal blood, barium, or peritoneo-systemic shunts, drains, and dialysis catheters in the peritoneal cavity. The symptoms include abdominal pain and tenderness, fever, fluid in the abdomen, nausea, vomiting and low urine output.
Identifier: DOID:8283
Synonyms: acute generalized peritonitis; primary bacterial peritonitis; primary peritonitis; Retractile mesenteritis; sclerosing mesenteritis; secondary peritonitis
Parent terms: is a Intraabdominal Infections; is a Peritoneal Diseases
Child terms with annotated genes: Septic Peritonitis (11)
